peripheral olfactory organ (part 1 of 2)
Danio rerio, Alliance of Genome Resources curated wild-type expression

Organ that is the specialized structure of the face that contains olfactory neurons. The peripheral olfactory organ is paired.

Identifier: ZFA:0000047
Synonyms: nasal sac
Parent terms: is a anatomical entity; is a cavitated compound organ; part of olfactory system
Child terms with annotated genes: olfactory pit (53); naris (4); olfactory epithelium (209); olfactory rosette (43)
Aspect: zebrafish anatomy

Genes expressed here (540):
- nlgn2a: (Hatching:Long-pec, RNA in situ) PMID:20063411
- s1pr2: (Pharyngula:Prim-25, RNA in situ); (Pharyngula:Prim-15, RNA in situ)
- myo1eb: (Hatching:Long-pec, RNA in situ); (Pharyngula:Prim-15, RNA in situ); 2 more
- cadpsa: (Pharyngula:Prim-15, RNA in situ); (Pharyngula:Prim-25, RNA in situ); 2 more
- agbl2 (AGBL carboxypeptidase 2): (Hatching:Long-pec, RNA in situ) PMID:24022483; (Hatching:Long-pec, RNA in situ) PMID:24743595
- glula: (Pharyngula:High-pec, RNA in situ); (Hatching:Long-pec, RNA in situ)
- gapdhs: (Pharyngula:Prim-15, RNA in situ); (Pharyngula:Prim-25, RNA in situ); 2 more
- creb3l3l: (Hatching:Long-pec, RNA in situ); (Pharyngula:Prim-25, RNA in situ); 2 more
- arrdc1a (arrestin domain containing 1a): (Pharyngula:Prim-15, RNA in situ); (Hatching:Long-pec, RNA in situ); 2 more
- tpst1 (tyrosylprotein sulfotransferase 1): (Pharyngula:High-pec, RNA in situ); (Hatching:Long-pec, RNA in situ)
- f11r.1: (Pharyngula:Prim-25, RNA in situ); (Pharyngula:Prim-15, RNA in situ)
- krt18a.1: (Pharyngula:Prim-15, RNA in situ); (Pharyngula:Prim-25, RNA in situ)
- hes1: (Pharyngula:High-pec, RNA in situ); (Pharyngula:Prim-25, RNA in situ); 2 more
- lrrc3b: (Pharyngula:Prim-25, RNA in situ); (Pharyngula:Prim-15, RNA in situ); 3 more
- hddc3: (Larval:Day 5, RNA in situ); (Pharyngula:Prim-15, RNA in situ); 1 more
- cldn3c: (Pharyngula:Prim-15, RNA in situ); (Hatching:Long-pec, RNA in situ); 2 more
- serpine2: (Pharyngula:Prim-25, RNA in situ); (Pharyngula:Prim-15, RNA in situ)
- foxn4: (Pharyngula:Prim-15, RNA in situ) PMID:15464224
- odad1: (Hatching:Long-pec, RNA in situ); (Pharyngula:High-pec, RNA in situ); 2 more
- gdf10a: (Pharyngula:Prim-25, RNA in situ); (Pharyngula:Prim-15, RNA in situ)
- camk2g1: (Hatching:Long-pec, RNA in situ); (Pharyngula:High-pec, RNA in situ); 2 more
- hsp90aa1.2: (Pharyngula:Prim-15, RNA in situ); (Pharyngula:Prim-25, RNA in situ)
- diras1a: (Pharyngula:Prim-25, RNA in situ); (Pharyngula:High-pec, RNA in situ); 3 more
- flrt1b: (Pharyngula:Prim-25, RNA in situ); (Pharyngula:Prim-15, RNA in situ)
- mapk15: (Hatching:Long-pec, RNA in situ) PMID:16774848
- mapk14a (mitogen-activated protein kinase 14a): (Pharyngula:High-pec, RNA in situ) PMID:16774848
- cyp2p10: (Pharyngula:High-pec, RNA in situ); (Larval:Day 5, RNA in situ); 3 more
- gpa33a: (Pharyngula:Prim-25, RNA in situ); (Pharyngula:Prim-15, RNA in situ)
- mdm2: (Pharyngula:Prim-15, RNA in situ); (Pharyngula:Prim-25, RNA in situ)
- aldh3b1: (Pharyngula:Prim-25, RNA in situ); (Pharyngula:Prim-15, RNA in situ)
- cpn1: (Pharyngula:High-pec, RNA in situ); (Hatching:Long-pec, RNA in situ)
- eml2: (Pharyngula:Prim-25, RNA in situ); (Hatching:Long-pec, RNA in situ); 2 more
- tfap2e: (Pharyngula:Prim-25, RNA in situ) PMID:20862309
- plcb3: (Pharyngula:Prim-25, RNA in situ); (Pharyngula:Prim-15, RNA in situ)
- cyp26a1: (Hatching:Long-pec, RNA in situ); (Pharyngula:Prim-25, RNA in situ); 2 more
- osbpl2b: (Hatching:Long-pec, RNA in situ); (Pharyngula:High-pec, RNA in situ)
- nrsn1: (Hatching:Long-pec, RNA in situ); (Pharyngula:Prim-25, RNA in situ); 2 more
- adgb: (Larval:Day 5, RNA in situ); (Pharyngula:Prim-15, RNA in situ); 3 more
- atp2b1a: (Pharyngula:Prim-15, RNA in situ); (Pharyngula:Prim-25, RNA in situ); 2 more
- gsta.1: (Hatching:Long-pec, RNA in situ); (Pharyngula:High-pec, RNA in situ)
- il17rd: (Pharyngula:Prim-15, RNA in situ); (Pharyngula:Prim-25, RNA in situ)
- zgc:101731: (Larval:Day 5, RNA in situ); (Pharyngula:High-pec, RNA in situ); 3 more
- anxa11b: (Hatching:Long-pec, RNA in situ); (Pharyngula:Prim-15, RNA in situ); 2 more
- slc44a4: (Pharyngula:Prim-15, RNA in situ); (Pharyngula:Prim-25, RNA in situ); 2 more
- tcima: (Pharyngula:Prim-25, RNA in situ); (Pharyngula:Prim-15, RNA in situ)
- atp1a3a: (Pharyngula:Prim-15, RNA in situ); (Hatching:Long-pec, RNA in situ); 2 more
- rtn4a (reticulon 4a): (Hatching:Long-pec, RNA in situ) PMID:24755266
- depdc7a: (Pharyngula:Prim-25, RNA in situ); (Pharyngula:Prim-15, RNA in situ)
- cacnb1: (Larval:Protruding-mouth, RNA in situ) PMID:16368137; (Pharyngula:High-pec, RNA in situ); 4 more
- stk38l: (Pharyngula:Prim-15, RNA in situ); (Pharyngula:Prim-25, RNA in situ)
- olfm1b: (Pharyngula:Prim-15, RNA in situ) PMID:17681890; (Hatching:Long-pec, RNA in situ) PMID:17681890
- padi2: (Pharyngula:Prim-15, RNA in situ); (Hatching:Long-pec, RNA in situ); 2 more
- tjp3: (Larval:Day 4, RNA in situ) PMID:17632043; (Pharyngula:High-pec, RNA in situ); 3 more
- im:7140827: (Pharyngula:Prim-15, RNA in situ); (Hatching:Long-pec, RNA in situ); 2 more
- dnase1l4.1: (Pharyngula:Prim-25, RNA in situ); (Pharyngula:Prim-15, RNA in situ); 2 more
- capn1: (Pharyngula:Prim-15, RNA in situ); (Pharyngula:Prim-25, RNA in situ)
- gnb1a: (Hatching:Long-pec, RNA in situ); (Larval:Day 5, RNA in situ)
- prss60.2: (Larval:Day 5, RNA in situ); (Hatching:Long-pec, RNA in situ); 3 more
- vamp8 (vesicle-associated membrane protein 8 (endobrevin)): (Pharyngula:Prim-25, RNA in situ); (Pharyngula:High-pec, RNA in situ); 2 more
- mrps33: (Pharyngula:Prim-25, RNA in situ); (Pharyngula:Prim-15, RNA in situ)
- il1rapl1b: (Hatching:Pec-fin, RNA in situ) PMID:18657618
- dlx3b: (Hatching:Long-pec, RNA in situ); (Pharyngula:High-pec, RNA in situ); 2 more
- bdnf: (Pharyngula:Prim-15, RNA in situ); (Hatching:Long-pec, RNA in situ); 2 more
- il6r: (Larval:Protruding-mouth, RNA in situ) PMID:22107841
- tgfb1a: (Pharyngula:Prim-25, RNA in situ); (Pharyngula:Prim-15, RNA in situ)
- krt97: (Pharyngula:High-pec, RNA in situ); (Hatching:Long-pec, RNA in situ)
- ruvbl1: (Hatching:Pec-fin, immunohistochemistry) PMID:29113992
- reep5: (Pharyngula:Prim-15, RNA in situ); (Pharyngula:Prim-25, RNA in situ); 2 more
- crb2a: (Pharyngula:Prim-15, RNA in situ) PMID:17092952
- tp73: (Hatching:Long-pec, RNA in situ) PMID:12859970
- mir141: (Hatching:Long-pec, RNA in situ) PMID:18184563
- irf2bp2b: (Pharyngula:Prim-25, RNA in situ); (Pharyngula:Prim-15, RNA in situ)
- chodl: (Pharyngula:Prim-15, RNA in situ); (Larval:Day 5, RNA in situ); 3 more
- dlg3 (discs large MAGUK scaffold protein 3): (Pharyngula:Prim-15, RNA in situ); (Hatching:Long-pec, RNA in situ); 2 more
- ccdc24: (Pharyngula:High-pec, RNA in situ); (Hatching:Long-pec, RNA in situ)
- tjp2a: (Larval:Day 4, RNA in situ) PMID:17632043
- rassf7b: (Pharyngula:Prim-25, RNA in situ); (Pharyngula:Prim-15, RNA in situ)
- gnao1b (G protein subunit alpha o1b): (Pharyngula:Prim-25, RNA in situ); (Pharyngula:Prim-15, RNA in situ); 3 more
- dmbx1b: (Pharyngula:Prim-15, RNA in situ); (Pharyngula:Prim-25, RNA in situ)
- rtn3: (Hatching:Long-pec, RNA in situ); (Pharyngula:Prim-25, RNA in situ); 2 more
- lin7a (lin-7 cell polarity scaffold A): (Pharyngula:High-pec, RNA in situ); (Pharyngula:Prim-15, RNA in situ); 2 more
- calm2a: (Pharyngula:Prim-15, RNA in situ); (Pharyngula:Prim-25, RNA in situ)
- ccdc40 (coiled-coil domain 40 molecular ruler complex subunit): (Hatching:Long-pec, RNA in situ); (Pharyngula:High-pec, RNA in situ); 2 more
- fbxo25: (Pharyngula:Prim-25, RNA in situ); (Hatching:Long-pec, RNA in situ); 2 more
- gpia: (Pharyngula:Prim-15, RNA in situ); (Pharyngula:Prim-25, RNA in situ)
- neurod4: (Pharyngula:Prim-25, RNA in situ); (Pharyngula:Prim-15, RNA in situ)
- twist1a: (Larval:Protruding-mouth, RNA in situ) PMID:19565261
- bcl2l1: (Hatching:Long-pec, RNA in situ); (Pharyngula:Prim-15, RNA in situ); 2 more
- kif17: (Hatching:Long-pec, RNA in situ) PMID:18304522
- dusp2: (Pharyngula:Prim-15, RNA in situ); (Hatching:Long-pec, RNA in situ); 2 more
- kif5aa: (Hatching:Long-pec, RNA in situ); (Hatching:Long-pec, RNA in situ) PMID:23684767; 5 more
- mir200b: (Hatching:Long-pec, RNA in situ) PMID:18184563
- casp9: (Hatching:Long-pec, RNA in situ) PMID:29791492; (Larval:Day 4, RNA in situ) PMID:29791492; 1 more
- smox: (Pharyngula:Prim-15, RNA in situ); (Pharyngula:Prim-25, RNA in situ)
- slc4a2b: (Hatching:Long-pec, RNA in situ); (Pharyngula:High-pec, RNA in situ); 2 more
- sb:cb234: (Pharyngula:Prim-25, RNA in situ); (Pharyngula:Prim-15, RNA in situ)
- fgf18a: (Hatching:Long-pec, RNA in situ) PMID:19562753
- fyna: (Pharyngula:Prim-25, RNA in situ); (Hatching:Long-pec, RNA in situ); 2 more
- arrb2b: (Hatching:Long-pec, RNA in situ); (Pharyngula:High-pec, RNA in situ)
- ompb: (Pharyngula:Prim-15, RNA in situ); (Larval:Day 5, RNA in situ); 4 more
- calm1a: (Pharyngula:Prim-25, RNA in situ); (Pharyngula:Prim-15, RNA in situ)
- cpeb4a: (Pharyngula:Prim-25, RNA in situ); (Pharyngula:Prim-15, RNA in situ)
- calb2b: (Hatching:Long-pec, RNA in situ) PMID:28396290; (Hatching:Long-pec, RNA in situ) PMID:19210963; 2 more
- smarca4a: (Larval:Day 5, RNA in situ) PMID:37102214
- cebp1: (Pharyngula:Prim-15, RNA in situ); (Hatching:Long-pec, RNA in situ); 2 more
- spata4: (Pharyngula:High-pec, RNA in situ); (Hatching:Long-pec, RNA in situ)
- tpi1b: (Pharyngula:Prim-15, RNA in situ); (Pharyngula:Prim-25, RNA in situ)
- nr4a1: (Larval:Day 5, RNA in situ)
- ca2: (Pharyngula:Prim-25, RNA in situ); (Pharyngula:High-pec, RNA in situ); 4 more
- mvp: (Pharyngula:High-pec, RNA in situ); (Pharyngula:Prim-25, RNA in situ); 2 more
- selenot1a: (Pharyngula:Prim-25, RNA in situ); (Hatching:Long-pec, RNA in situ); 2 more
- lingo3a: (Pharyngula:Prim-15, RNA in situ); (Pharyngula:Prim-25, RNA in situ)
- irf7: (Pharyngula:Prim-25, RNA in situ); (Pharyngula:Prim-15, RNA in situ); 2 more
- atp1a3al (ATPase Na+/K+ transporting alpha subunit 3a, like): (Pharyngula:High-pec, RNA in situ); (Pharyngula:Prim-15, RNA in situ); 2 more
- ap2m1a: (Pharyngula:Prim-15, RNA in situ); (Pharyngula:Prim-25, RNA in situ)
- ildr1a: (Pharyngula:Prim-15, RNA in situ); (Pharyngula:High-pec, RNA in situ); 2 more
- scinla: (Hatching:Long-pec, RNA in situ) PMID:19681161
- ftr83: (Pharyngula:Prim-25, RNA in situ); (Pharyngula:Prim-15, RNA in situ); 2 more
- atp1a1a.2: (Pharyngula:Prim-15, RNA in situ); (Pharyngula:Prim-25, RNA in situ)
- gap43: (Pharyngula:Prim-15, RNA in situ); (Pharyngula:Prim-25, RNA in situ)
- cimap1b: (Pharyngula:Prim-15, RNA in situ); (Hatching:Long-pec, RNA in situ); 2 more
- entpd1: (Pharyngula:Prim-15, RNA in situ); (Pharyngula:High-pec, RNA in situ); 2 more
- sb:cb113: (Pharyngula:Prim-15, RNA in situ); (Pharyngula:Prim-25, RNA in situ)
- hebp2: (Pharyngula:Prim-25, RNA in situ) PMID:21440679; (Hatching:Long-pec, RNA in situ) PMID:21440679
- fgf8a: (Hatching:Long-pec, RNA in situ); (Hatching:Long-pec, RNA in situ) PMID:19562753; 4 more
- ak8: (Hatching:Long-pec, RNA in situ); (Pharyngula:High-pec, RNA in situ)
- pik3r3b: (Pharyngula:Prim-15, RNA in situ); (Pharyngula:Prim-25, RNA in situ)
- drc1: (Hatching:Long-pec, RNA in situ); (Pharyngula:Prim-25, RNA in situ); 2 more
- arl13b (ARF like GTPase 13B): (Hatching:Long-pec, immunohistochemistry) PMID:19906870
- klf6a: (Pharyngula:Prim-15, RNA in situ); (Pharyngula:Prim-25, RNA in situ)
- ptprn2l: (Pharyngula:High-pec, RNA in situ); (Pharyngula:Prim-15, RNA in situ); 2 more
- epb41l5: (Pharyngula:Prim-15, RNA in situ) PMID:17092952
- spint1a: (Pharyngula:Prim-15, RNA in situ); (Pharyngula:Prim-25, RNA in situ); 2 more
- pnp6: (Pharyngula:Prim-15, RNA in situ); (Pharyngula:Prim-25, RNA in situ)
- mir34b: (Larval:Protruding-mouth, RNA in situ) PMID:23698347
- zgc:92380: (Hatching:Long-pec, RNA in situ); (Pharyngula:Prim-15, RNA in situ); 2 more
- atp1a1a.4 (ATPase Na+/K+ transporting subunit alpha 1a, tandem duplicate 4): (Pharyngula:High-pec, RNA in situ); (Pharyngula:Prim-15, RNA in situ); 2 more
- zgc:64106: (Pharyngula:High-pec, RNA in situ); (Pharyngula:Prim-15, RNA in situ); 2 more
- krt18b: (Pharyngula:Prim-15, RNA in situ); (Pharyngula:High-pec, RNA in situ); 3 more
- spock2: (Pharyngula:High-pec, RNA in situ); (Pharyngula:Prim-15, RNA in situ); 3 more
- epb41l3b: (Pharyngula:Prim-25, RNA in situ); (Pharyngula:Prim-15, RNA in situ)
- nfkbib: (Pharyngula:Prim-15, RNA in situ); (Pharyngula:Prim-25, RNA in situ)
- sb:cb1018: (Pharyngula:Prim-25, RNA in situ); (Pharyngula:Prim-15, RNA in situ); 2 more
- cxcr4b: (Pharyngula:Prim-15, RNA in situ); (Pharyngula:Prim-15, RNA in situ) PMID:17537794; 3 more
- ak4: (Pharyngula:Prim-15, RNA in situ); (Pharyngula:High-pec, RNA in situ); 2 more
- ppl: (Pharyngula:High-pec, RNA in situ); (Hatching:Long-pec, RNA in situ)
- ndfip1: (Pharyngula:High-pec, RNA in situ); (Pharyngula:Prim-15, RNA in situ); 2 more
- acsbg2: (Hatching:Long-pec, RNA in situ); (Pharyngula:Prim-25, RNA in situ); 2 more
- nlgn2b: (Hatching:Long-pec, RNA in situ) PMID:20063411
- cfap161: (Hatching:Long-pec, RNA in situ); (Pharyngula:High-pec, RNA in situ)
- krt8: (Pharyngula:Prim-25, RNA in situ); (Pharyngula:High-pec, RNA in situ); 2 more
- il6st: (Larval:Protruding-mouth, RNA in situ) PMID:22107841
- ampd3b: (Pharyngula:High-pec, RNA in situ); (Hatching:Long-pec, RNA in situ)
- kif15: (Pharyngula:High-pec, RNA in situ); (Pharyngula:Prim-25, RNA in situ); 3 more
- inka1a: (Pharyngula:High-pec, RNA in situ); (Pharyngula:Prim-25, RNA in situ); 2 more
- zgc:63569: (Pharyngula:Prim-15, RNA in situ); (Pharyngula:High-pec, RNA in situ); 2 more
- pard3ba: (Pharyngula:Prim-25, RNA in situ); (Pharyngula:Prim-15, RNA in situ)
- rab6bb: (Pharyngula:Prim-15, RNA in situ); (Pharyngula:Prim-25, RNA in situ)
- alox12: (Hatching:Long-pec, RNA in situ); (Pharyngula:Prim-15, RNA in situ); 2 more
- slc17a6b: (Larval:Day 5, RNA in situ); (Pharyngula:High-pec, RNA in situ); 3 more
- atp1a3b: (Pharyngula:Prim-25, RNA in situ); (Pharyngula:Prim-15, RNA in situ)
- sb:cb743: (Pharyngula:Prim-15, RNA in situ); (Pharyngula:Prim-25, RNA in situ)
- lama5: (Pharyngula:Prim-15, RNA in situ); (Pharyngula:Prim-25, RNA in situ)
- cfap52: (Hatching:Long-pec, RNA in situ) PMID:17394468
- dre-mir-183 (microRNA 183): (Larval:Protruding-mouth, RNA in situ) PMID:15919954
- ywhaz: (Pharyngula:Prim-25, RNA in situ); (Hatching:Long-pec, RNA in situ); 2 more
- ip6k2b: (Pharyngula:Prim-25, RNA in situ); (Pharyngula:High-pec, RNA in situ); 2 more
- ptp4a3a: (Pharyngula:Prim-15, RNA in situ); (Larval:Protruding-mouth, RNA in situ) PMID:23641863; 3 more
- im:7159184: (Pharyngula:Prim-25, RNA in situ); (Pharyngula:Prim-15, RNA in situ)
- eno1a: (Pharyngula:Prim-25, RNA in situ); (Pharyngula:High-pec, RNA in situ); 2 more
- spock1: (Pharyngula:Prim-15, RNA in situ); (Pharyngula:Prim-25, RNA in situ)
- r3hdm1: (Pharyngula:Prim-15, RNA in situ); (Pharyngula:High-pec, RNA in situ); 2 more
- camk1gb: (Hatching:Long-pec, RNA in situ); (Pharyngula:Prim-25, RNA in situ); 3 more
- aqp4: (Larval:Protruding-mouth, RNA in situ) PMID:30951885
- gstp1.2: (Pharyngula:Prim-25, RNA in situ); (Pharyngula:Prim-15, RNA in situ); 2 more
- inab: (Pharyngula:Prim-15, RNA in situ); (Pharyngula:Prim-25, RNA in situ); 2 more
- dlx5a: (Pharyngula:Prim-25, RNA in situ); (Pharyngula:Prim-15, RNA in situ)
- id1: (Pharyngula:High-pec, RNA in situ); (Hatching:Long-pec, RNA in situ)
- cd99l2: (Pharyngula:Prim-15, RNA in situ); (Pharyngula:Prim-25, RNA in situ)
- nr2e1: (Pharyngula:Prim-25, RNA in situ) PMID:17127102
- cd9b: (Hatching:Long-pec, RNA in situ); (Pharyngula:Prim-25, RNA in situ); 2 more
- dlx4b: (Pharyngula:Prim-25, RNA in situ); (Pharyngula:Prim-15, RNA in situ); 2 more
- ncs1a: (Pharyngula:Prim-25, RNA in situ) PMID:15898063
- slc16a3b: (Pharyngula:Prim-15, RNA in situ); (Pharyngula:Prim-25, RNA in situ)
- dnaaf3: (Hatching:Pec-fin, RNA in situ) PMID:22387996
- casz1: (Pharyngula:Prim-15, RNA in situ); (Hatching:Long-pec, RNA in situ); 2 more
- strbp: (Pharyngula:Prim-25, RNA in situ); (Pharyngula:Prim-15, RNA in situ)
- fundc1: (Hatching:Long-pec, RNA in situ); (Pharyngula:High-pec, RNA in situ)
- gnao1a: (Pharyngula:Prim-15, RNA in situ); (Pharyngula:High-pec, RNA in situ); 2 more
- nr1d2a: (Larval:Day 5, RNA in situ)
- cadm1b: (Pharyngula:Prim-15, RNA in situ); (Pharyngula:High-pec, RNA in situ); 2 more
- clu: (Pharyngula:Prim-25, RNA in situ) PMID:21385939; (Hatching:Long-pec, RNA in situ) PMID:21385939
- efhc2: (Hatching:Long-pec, RNA in situ) PMID:30349665; (Pharyngula:Prim-25, RNA in situ) PMID:30349665; 1 more
- acsl4a: (Pharyngula:Prim-25, RNA in situ); (Pharyngula:Prim-15, RNA in situ)
- cldn7b: (Pharyngula:High-pec, RNA in situ); (Hatching:Long-pec, RNA in situ); 2 more
- pvalb5: (Pharyngula:Prim-25, RNA in situ); (Larval:Day 5, RNA in situ); 3 more
- ugt2a2: (Hatching:Long-pec, RNA in situ); (Pharyngula:High-pec, RNA in situ)
- dre-mir-429: (Hatching:Long-pec, RNA in situ) PMID:18184563
- ugt1b1: (Hatching:Long-pec, RNA in situ); (Pharyngula:Prim-15, RNA in situ); 2 more
- rnf185: (Pharyngula:High-pec, RNA in situ); (Hatching:Long-pec, RNA in situ); 2 more
- sp8a: (Pharyngula:Prim-15, RNA in situ); (Hatching:Long-pec, RNA in situ); 2 more
- krt99: (Pharyngula:Prim-15, RNA in situ); (Pharyngula:High-pec, RNA in situ); 2 more
- satb2: (Larval:Day 4, RNA in situ) PMID:24363063
- prdm5 (PR domain containing 5): (Pharyngula:Prim-15, RNA in situ) PMID:23109401
- hey2: (Pharyngula:Prim-15, RNA in situ); (Pharyngula:Prim-25, RNA in situ); 2 more
- pik3c2a: (Hatching:Long-pec, RNA in situ); (Pharyngula:Prim-15, RNA in situ); 2 more
- msi1a: (Pharyngula:High-pec, RNA in situ); (Hatching:Long-pec, RNA in situ); 2 more
- junbb: (Pharyngula:Prim-15, RNA in situ); (Pharyngula:Prim-25, RNA in situ)
- rab11al (RAB11a, member RAS oncogene family, like): (Hatching:Long-pec, RNA in situ); (Pharyngula:Prim-25, RNA in situ); 2 more
- mafaa: (Pharyngula:Prim-15, RNA in situ); (Pharyngula:Prim-25, RNA in situ)
- scg5: (Pharyngula:Prim-15, RNA in situ); (Pharyngula:High-pec, RNA in situ); 2 more
- ptprsa: (Hatching:Pec-fin, RNA in situ) PMID:21812780
- necab1: (Pharyngula:High-pec, RNA in situ); (Pharyngula:Prim-15, RNA in situ); 2 more
- glulb: (Larval:Day 5, RNA in situ)
- sb:cb11: (Hatching:Long-pec, RNA in situ); (Pharyngula:Prim-25, RNA in situ); 2 more
- h1-10: (Pharyngula:Prim-15, RNA in situ); (Pharyngula:Prim-25, RNA in situ); 2 more
- nap1l1: (Hatching:Long-pec, RNA in situ) PMID:31669493; (Larval:Protruding-mouth, RNA in situ) PMID:31669493
- rorca: (Pharyngula:Prim-25, RNA in situ); (Pharyngula:Prim-15, RNA in situ)
- nbeaa: (Pharyngula:Prim-25, RNA in situ); (Pharyngula:Prim-15, RNA in situ)
- mical2b: (Pharyngula:Prim-25, RNA in situ); (Pharyngula:High-pec, RNA in situ); 2 more
- sb:cb887 (sb:cb887): (Pharyngula:Prim-25, RNA in situ); (Pharyngula:Prim-15, RNA in situ); 2 more
- sult6b1: (Hatching:Long-pec, RNA in situ); (Pharyngula:High-pec, RNA in situ); 2 more
- rnf128a: (Pharyngula:High-pec, RNA in situ); (Pharyngula:Prim-25, RNA in situ); 3 more
- pitpnc1b: (Hatching:Long-pec, RNA in situ) PMID:30089250
- lrfn5a: (Pharyngula:High-pec, RNA in situ); (Pharyngula:Prim-25, RNA in situ); 2 more
- rln1 (relaxin 1): (Hatching:Long-pec, RNA in situ) PMID:22671140; (Larval:Protruding-mouth, RNA in situ) PMID:22671140
- gpd2: (Hatching:Long-pec, RNA in situ); (Pharyngula:High-pec, RNA in situ); 2 more
- oclna: (Pharyngula:Prim-25, RNA in situ); (Pharyngula:Prim-15, RNA in situ); 3 more
- fryb (FRY microtubule binding protein b): (Pharyngula:High-pec, RNA in situ); (Pharyngula:Prim-25, RNA in situ); 2 more
- zbtb10: (Pharyngula:Prim-25, RNA in situ); (Pharyngula:Prim-15, RNA in situ); 2 more
- katnal1: (Pharyngula:Prim-15, RNA in situ); (Pharyngula:Prim-25, RNA in situ)
- tekt1 (tektin 1): (Pharyngula:High-pec, RNA in situ); (Hatching:Long-pec, RNA in situ)
- pycard: (Hatching:Long-pec, RNA in situ); (Pharyngula:High-pec, RNA in situ)
- fxyd3: (Hatching:Long-pec, RNA in situ); (Pharyngula:Prim-25, RNA in situ); 2 more
- ahcyl1: (Pharyngula:High-pec, RNA in situ); (Hatching:Long-pec, RNA in situ); 2 more
- dmrt3a: (Hatching:Long-pec, RNA in situ) PMID:18282142; (Pharyngula:Prim-15, RNA in situ) PMID:18282142
- spata18: (Pharyngula:Prim-15, RNA in situ); (Hatching:Long-pec, RNA in situ); 2 more
- im:7138809: (Hatching:Long-pec, RNA in situ); (Pharyngula:High-pec, RNA in situ)
- prdm12a: (Hatching:Long-pec, RNA in situ) PMID:18231586
- camk4: (Pharyngula:Prim-15, RNA in situ); (Hatching:Long-pec, RNA in situ); 2 more
- gnrh3: (Larval:Day 5, RNA in situ) PMID:19549326
- ccng2: (Pharyngula:Prim-15, RNA in situ); (Pharyngula:Prim-25, RNA in situ)
- gclc: (Hatching:Long-pec, RNA in situ); (Pharyngula:High-pec, RNA in situ)
- impdh1a: (Pharyngula:Prim-25, RNA in situ); (Hatching:Long-pec, RNA in situ); 3 more
- si:dkey-172h23.2: (Hatching:Long-pec, RNA in situ); (Pharyngula:Prim-25, RNA in situ); 2 more
- fa2h: (Pharyngula:Prim-25, RNA in situ); (Pharyngula:High-pec, RNA in situ); 2 more
- ttll6: (Hatching:Long-pec, RNA in situ) PMID:21262966
- hey1: (Pharyngula:High-pec, RNA in situ); (Hatching:Long-pec, RNA in situ); 2 more
- aldocb: (Pharyngula:Prim-15, RNA in situ); (Pharyngula:Prim-25, RNA in situ); 2 more
- im:7146844: (Hatching:Long-pec, RNA in situ); (Pharyngula:Prim-15, RNA in situ); 2 more
- plpp7a: (Pharyngula:Prim-15, RNA in situ); (Pharyngula:Prim-25, RNA in situ)
- phlda2: (Pharyngula:Prim-15, RNA in situ); (Pharyngula:Prim-25, RNA in situ); 2 more
- sb:cb1042 (sb:cb1042): (Pharyngula:Prim-25, RNA in situ); (Pharyngula:Prim-15, RNA in situ)
- prdm8b: (Hatching:Long-pec, RNA in situ) PMID:18231586
- msi2b: (Pharyngula:Prim-15, RNA in situ) PMID:24420905
- capn9: (Pharyngula:Prim-15, RNA in situ); (Pharyngula:Prim-25, RNA in situ)
- jun: (Pharyngula:Prim-25, RNA in situ); (Pharyngula:Prim-15, RNA in situ)
- lsr: (Pharyngula:Prim-15, RNA in situ); (Pharyngula:High-pec, RNA in situ); 2 more
- dhdh.1: (Pharyngula:Prim-15, RNA in situ); (Pharyngula:Prim-25, RNA in situ); 2 more
- gsnb: (Pharyngula:Prim-15, RNA in situ); (Pharyngula:High-pec, RNA in situ); 2 more
- nfkbiaa: (Larval:Protruding-mouth, RNA in situ) PMID:27980067
- vsig10: (Pharyngula:Prim-15, RNA in situ); (Pharyngula:Prim-25, RNA in situ); 2 more
- marveld2b: (Pharyngula:Prim-25, RNA in situ); (Pharyngula:High-pec, RNA in situ); 2 more
- wdr44: (Hatching:Long-pec, RNA in situ) PMID:38191484
- sp8b (sp8 transcription factor b): (Pharyngula:High-pec, RNA in situ); (Pharyngula:Prim-25, RNA in situ); 2 more
- dspa: (Pharyngula:Prim-25, RNA in situ); (Pharyngula:Prim-15, RNA in situ)
- znrf1: (Pharyngula:High-pec, RNA in situ); (Hatching:Long-pec, RNA in situ); 2 more
- ift122: (Pharyngula:Prim-25, RNA in situ); (Pharyngula:High-pec, RNA in situ); 2 more
- cited4b: (Pharyngula:Prim-15, RNA in situ); (Pharyngula:Prim-25, RNA in situ)
- dnajc5aa: (Pharyngula:Prim-15, RNA in situ); (Pharyngula:Prim-25, RNA in situ)
- rtn4b: (Hatching:Long-pec, RNA in situ) PMID:24755266
- galnt6 (UDP-N-acetyl-alpha-D-galactosamine:polypeptide N-acetylgalactosaminyltransferase 6 (GalNAc-T6)): (Pharyngula:High-pec, RNA in situ); (Hatching:Long-pec, RNA in situ)
- tiparp: (Pharyngula:Prim-25, RNA in situ); (Pharyngula:Prim-15, RNA in situ)
- kcnt1a: (Hatching:Long-pec, RNA in situ) PMID:33728688; (Larval:Protruding-mouth, RNA in situ) PMID:33728688
- fam13a: (Pharyngula:High-pec, RNA in situ); (Hatching:Long-pec, RNA in situ)
- agbl5: (Hatching:Long-pec, RNA in situ) PMID:24743595; (Hatching:Long-pec, RNA in situ) PMID:24022483
- cdr2l (cerebellar degeneration related protein 2 like): (Pharyngula:Prim-15, RNA in situ); (Pharyngula:Prim-25, RNA in situ)
- cfap298: (Pharyngula:Prim-25, RNA in situ); (Pharyngula:Prim-15, RNA in situ); 2 more
- eps8a (EGFR pathway substrate 8, signaling adaptor a): (Pharyngula:Prim-15, RNA in situ); (Pharyngula:Prim-25, RNA in situ)
- stm: (Pharyngula:Prim-15, RNA in situ); (Hatching:Long-pec, RNA in situ); 2 more
- otx1: (Pharyngula:Prim-25, RNA in situ); (Hatching:Long-pec, RNA in situ); 2 more
- jag1b: (Hatching:Long-pec, RNA in situ) PMID:36729644
